# ZNF614 (zinc finger protein 614)

Organism: Homo sapiens
Source: ChEA3 tissue library, endocrine glands
Content: genes co-expressed with the factor in samples of this tissue

Co-expressed genes (300):
CHP2, ZUP1, PFN1P1, RP11-887P2.3, PRDX2P1, MXI1, RBMY2FP, TAF1A, RP11-430H12.2, BAHD1, SLC25A18, TMEM11, CTD-2561J22.1, AC002075.4, TCEA1P2, RP11-366M4.15, ZNF971P, RP11-344N17.12, RP11-126O22.1, CTD-2575K13.6, RP11-34P13.16, RP11-478C6.1, ATP6V0CP3, SLC6A11, ERMN,
BTG3, LLNLF-176F2.1, ZNF529, HNRNPA1P42, PSME4, LIPC, SPATA21, STX2, SLC25A26, RP11-52B19.10, ZNF286A, FBXO4, YBX1P6, CPS1, TMC1, C1orf105, RTKN2, CTB-50E14.5, FAM47E, SLC25A51, KRT1, IZUMO2, RP11-297L17.6, FAH, MAPK1,
CCDC197, GOLGA8R, SLX1B, CELP, RP11-175B9.2, GRM1, RD3, ZNF667, EEF1A1P14, YBX1P10, ANKRA2, AHI1, UTP15, TRMT6, SLC6A16, RP11-291L22.9, RP11-100N21.1, CIAO3, KLHL35, DISP3, DDX55, IQCC, THAP2, MTND1P10, GSTO2,
TAF7, DNAH14, PRRT3, CENPI, RAB8A, FTH1P5, RADX, ZNF93, IGHVII-23-1, KCNN1, MAGT1, PCDHB16, CC2D2A, BCAS4, WDR17, RLIM, PIGC, POFUT2, CLLU1, FBXO43, SCAPER, RPSAP54, RP11-599B13.6, PLEKHM3, KLF3,
DNAJA4, POLR2G, RP11-570G20.1, RPL21P134, PITHD1, HEMGN, ARHGEF9, HNRNPA1P8, GRK3, KATNAL2, CLEC1A, ADH4, SPTY2D1, EDRF1, LRRC37A, DDX6, FTH1P21, GMPR, CASD1, MCRIP1, SLC2A1, STRADB, MRPL12, ISCA1, SNCA,
RPF2, ARPC1A, FBXO7, KIF19, RP11-226E21.4, RP11-96C23.11, SIRT2, C16orf95, DCUN1D1, WDR83OS, AC016712.1, CASTOR3P, BOLA2B, PTAFR, ZNF629, FNDC3A, DNAI7, CETN2, ICOSLG, ZRSR2, HSPA12A, AASS, SEPTIN7P2, AC019109.1, TOGARAM2,
PGAM1P5, IARS2P1, HBBP1, SIRAL1, ZNF43, MEFV, SLC13A1, RPS14P8, SMYD4, NFE2L2, AAMDC, HSPH1, ZSCAN12, CLASP2, MAP3K12, RBM28, CELF5, RPSAP44, PANO1, ZNF547, MSRB3, C14orf39, TMEM158, ZNF483, TMEM168,
AKT1S1, TULP4, C1orf50, RUVBL1, IMPA2, ZFP30, GLRX5, ZNF737, TRERF1, ZNF675, PRDM15, ARID4B, EXO1, MICU2, ESCO2, SLC25A39, PLEKHJ1, BLVRB, RP11-544M22.13, MRPS5, ISCA1P1, RP11-648O15.1, URB1, MRPL22, ZNF644,
SLC27A5, ERF, MED12L, TRIP13, ZNF266, LINS1, BOLA2, ZC2HC1C, ZNF649, TEX35, CSNK1G1, SLC38A5, LIN54, FAM184B, CHRNB4, GARRE1, TKFC, NOL11, CNEP1R1, KLHDC1, ZNF347, SULT1C4, RP11-624J6.2, DDX25, EYA3,
CCP110, COA4, GAPVD1, SLC39A14, DGCR5, KRT18P59, LA16C-3G11.7, ZDHHC24, GSTT4, GABRA2, ZNF562, PAM16, OCIAD2, FTH1P16, MAP3K9, GPATCH2L, SCAND1, LTB4R, COG4, AC069542.1, MAP4K5, BMAL2, DCAF10, USP37, RBM15,
BTBD1, TSC22D4, CALM2P2, MTPN, SELENOK, REDIC1, ARHGAP5, SPAG9, AMD1P4, SLC12A6, QRSL1, GINM1, RBM48, TBC1D32, STRN3, CDC42, RP11-641D5.1, PRKN, ARPIN-AP3S2, NOTCH2NLA, NOCT, KLHL11, RPL7P44, MR1, ZNF805,
TNPO3, SYNRG, ZNF718, FNBP1L, ANKRD12, MTREX, RAPGEF6, MYBL1, GTF2IP13, CENPL, PCDHA4, WEE1, SMPD3, BRWD3, TAX1BP1, GADD45GIP1, ZNF625, CRCP, NUP160, SNTB2, ADAM20, F2RL3, ARID1A, MPP1, GTF2IRD2P1
